Organism: Homo sapiens
Source: Enrichr library lncHUB lncRNA Co-Expression
Set type: genes whose expression correlates most with the named gene across public RNA-seq samples
Resource: https://amp.pharm.mssm.edu/lnchub/

Genes (100):
ABCB1, ABHD6, ACAT1, ACE2, ACSS3, ANO4, ANO5, AP5M1, ARL6, ASB8, ATP10D, ATP6AP2, ATP6V0A4, ATP6V0D2, ATP6V1A, ATP6V1G3, BLTP3B, BSND, CLCNKB, CLN8, CLNK, CNTNAP5, CPEB4, CR1L, CRY2,
DGLUCY, DLD, DMRT2, DUSP15, ERP27, ETFDH, FBXL17, FOXI1, FOXI2, GABARAPL1, GALNT17, GBE1, GCOM1, GFM2, GPAT3, GPRC6A, HCFC2, HCN2, HEPACAM2, HSD11B2, HYAL1, ISCU, KCNK3, KIF13B, KIF21A,
KLHL3, LAMB4, LIN7A, LOC107983987, LRRC14B, LYSMD2, MAN2A1, MAP3K15, MAPRE2, MERTK, MOB1B, MYRIP, NNT, NR3C2, NR5A1, NRG2, NUDT16, OGDH, OGDHL, OR1L8, OXCT1, PACRG, PDE2A, PLCG2, PLCL2,
PNPLA8, PPARGC1A, PPM1L, PRKAG2, PVALB, PXK, RCAN2, RNF152, RTP2, RUNDC3B, SCIN, SDHA, SLC16A7, SLC43A2, SLC4A1, SLC4A9, SMIM34, STAP1, SYT10, TBC1D1, TBC1D14, THSD7A, TIMD4, TMEM213, TMEM38A

Gene list: PLCL2-AS1
